Organism: Homo sapiens
Source: Harmonizome dataset GeneSigDB Published Gene Signatures
Set type: PubMedID
Association: gene-PubMedID associations by PubMedID of publication reporting gene signature
Measurement: association by data aggregation

Genes (22):
ADCY3, ADH1B, ADIRF, BCAM, BTG2, CALU, CLU, DAAM1, DHRS3, DTX4, HEG1, IGFBP5, ITGA6, LYPD1, MGLL, NME1, PLLP, SELENBP1, SIVA1, SPOCK2, TMT1A, ZCCHC24

Gene set: 14871960-Table3
Study: PMID:14871960
Link: http://genesigdb.org/genesigdb/signaturedetail.jsp?signatureId=14871960-Table3
